SCGN (Homo sapiens): relations recorded in MSigDB transcription factor motif sets

SCGN has its expression controlled by HNF1A; MEIS1; SP1; TAL1; TCF3; TCF4; ZBTB18.